CNTFR (Homo sapiens): relations recorded in curated interaction databases

CNTFR interacts with ABL1 (IntAct) [PMID 17474147]; APPBP2 (IntAct/BioGRID/HPRD) [PMID 16189514]; CLCF1 (BioGRID/HPRD) [PMID 10966616, 11285233]; CNTF (IntAct/DIP/BioGRID/HPRD) [PMID 7539796, 7810882, 8627290, 11464862, 18775332, 20584990]; CRAMP1 (IntAct) [PMID 21900206]; CRK (IntAct) [PMID 17474147]; CRLF1 (IntAct/HPRD) [PMID 10966616, 26858303]; FYN (IntAct) [PMID 17474147]; GRB2 (IntAct) [PMID 17474147]; IL6ST (IntAct/BioGRID/HPRD) [PMID 11285233, 12707266, 18775332]; JPT2 (BioGRID) [PMID 21900206]; KRTAP4-12 (IntAct/BioGRID/HPRD) [PMID 16189514]; LIFR (IntAct/BioGRID/HPRD) [PMID 11285233, 11943154, 12707266, 18775332]; LRPAP1 (IntAct) [PMID 26858303]; LRPPRC (HPRD) [PMID 11464862]; MAPT (IntAct) [PMID 35063084]; MYC (BioGRID) [PMID 35013218]; NCK1 (IntAct) [PMID 17474147]; PLSCR1 (IntAct/BioGRID/HPRD) [PMID 16189514]; SORL1 (IntAct) [PMID 26858303]; TANK (IntAct/BioGRID) [PMID 30561431]; TRIM67 (BioGRID) [PMID 36215168].
CNTFR is in a complex with CNTF (CORUM) [PMID 8385113]; IL6ST (CORUM) [PMID 8385113, 15561601]; LIFR (CORUM) [PMID 8385113, 15561601].